# BAS 01152706

Organism: Homo sapiens
Source: DGIdb

Targets (11):
- KDM4A (lysine demethylase 4A): DTC
- IDH1 (isocitrate dehydrogenase (NADP(+)) 1): DTC
- MAPT (microtubule associated protein tau): DTC
- GAA (alpha glucosidase): DTC
- GNAS (GNAS complex locus): DTC
- RACGAP1 (Rac GTPase activating protein 1): DTC
- GFER (growth factor, augmenter of liver regeneration): DTC
- BAZ2B (bromodomain adjacent to zinc finger domain 2B): DTC
- TP53 (tumor protein p53): DTC
- GLS (glutaminase): DTC
- NFE2L2 (NFE2 like bZIP transcription factor 2): DTC
